Organism: Xenopus tropicalis
Source: Gene Ontology annotations
Aspect: cellular component
Evidence codes: IBA biological aspect of ancestor

Genes annotated directly (1):
- myc (MYC proto-oncogene, bHLH transcription factor): part of, IBA

GO term: Myc-Max complex
A transcription factor complex that consists of a heterodimer of the bHLH-ZIP proteins Myc and Max.
Identifier: GO:0071943
Parent terms: is a RNA polymerase II transcription regulator complex
